synaptic signaling
Homo sapiens, Harmonizome dataset GO Biological Process Annotations 2023

Link: http://amigo.geneontology.org/amigo/term/GO_0099536
Set type: biological process
Association: gene-biological process associations from curated gene annotations
Measurement: association by literature curation

Genes (7):
DPYSL2, DTNB, DMD, DYTN, UTRN, DTNA, KCMF1
